Ovarian_Menendez07_30genes_5-aza-dCtreatment_up
Homo sapiens, GeneSigDB

Table 1. Upregulated genes after 5-aza-dC treatment of OVCAR cells. Chromosomal location and fold change in gene expression are shown for 5-aza-dC treated/untreated OVCAR 3 cells.

Tissue: Ovarian
Study organism: Human
Platform: affy_U133Plus2
Source paper: PMID 17254359, Table11

Genes (30):
CLDN11, CST6, CSTA, CT47A11, CTAG1B, CTCFL, DAZL, DNAJC15, EMILIN2, FMR1NB, GCNA, GTSF1, H19, HCLS1, IGFL2, KCTD14, MAEL, MAGEA1, MAGEA11, MAGEA12, MAGEA3, MAGEA4, MAGEA6, MAGEB2, MFAP5,
PNOC, SPANXA1, SYT13, TKTL1, TPM2
